HEC59 ENDOMETRIUM TenPx25
Homo sapiens, Enrichr library CCLE Proteomics 2020

Set type: proteins with high abundance in a cell line or tissue by mass spectrometry
Resource: https://portals.broadinstitute.org/ccle

Genes (653):
FGFR2 TNFRSF11B KLK6 CETN2 ANK3 KPNA1 SRRT SPRY1 KCTD2 SLC45A4 ERBIN SUGP1 FRMD4B GPRC5B AKAP7 SHANK1 AKAP19 CAMKMT FBXO11 NLRP2 ZNF747 ITIH5 COMMD8 SENP6 KPNA2
INO80C DEPDC1B NUDT15 PPP2R3B ZHX3 ECHDC3 CRLF1 ENTPD1 RESF1 PRDM11 C14orf93 ID4 RAB11FIP4 PPM1B HOXD8 SFXN5 CAMK2D PGAP3 LRRC7 CACFD1 HIVEP2 ZIC2 WWC1 CA4 HOXA11
CALB1 MLH3 HOXB6 MCM9 KIAA1549 MAGED4 MERTK FAM89B GOLIM4 UBAP1 WNT7A WAPL NTNG1 IMPA2 DTD2 MAML2 POLR2H ZNF813 APTX MIER1 SACK1B HSP90AA4P RGPD2 EMILIN3 MINDY4
KLHL14 TADA2A HROB ARID4B FABP6 USP43 CES3 TCTN3 GTF2A1 NAA38 ZNF446 ZFP36L2 RBKS MAP3K21 FOXD3 PPP1R13B LZTS1 ZNF274 DVL3 BTBD10 PDXK DDX42 PALS1 RRAS2 CCDC149
WHRN CFAP100 DKK3 MYLK RBSN FRA10AC1 ZBTB33 TMPRSS4 RANBP10 GALNS GTF2IRD1 DNAL4 DLX2 CAMSAP3 TEF CCDC97 NOS3 EEF2KMT ZGRF1 ZNF444 EFNB2 DUSP9 IFT46 ZNF597 DCAF12L1
PTS RBMXL3 ERBB4 C5orf22 PNP FBLN2 HSP90AB3P ADAP1 RAB11FIP5 NFIL3 FNBP1L SHROOM2 BHLHE22 TTC38 VTCN1 ZSCAN31 OCA2 MT1E OCC1 AMOTL2 ISL2 ZNF839 SLC8A1 GRHL2 SPINT1
ZNF600 RBM8A SGSM1 SHB SLC3A1 SLX4 DAPL1 SH2D4A MED1 ALMS1 HBQ1 SCPEP1 MTG2 MPPE1 ARHGEF3 CTH NCK2 ACOX2 SUGCT CEP44 TPGS1 PDK2 SH2D5 PLEKHA7 SMPDL3B
SLC41A2 CNKSR1 STON2 KLHDC2 MTF1 PPIC ZNF418 PHOSPHO1 ZSCAN5A ACSF2 WT1 SNTA1 SERF1A PCED1B SLC4A1AP BORA MT1L MACROD2 BORCS5 CHDH RPL22L1 ZRSR2 TWF1 KLHL25 TDRP
SPATA33 CDC37L1 KLHL7 ZNF423 TEX15 SHROOM3 HP FUOM RBM4B FIGN ARHGEF5 WDR70 SLC38A4 RIPK2 HOXD11 ZSCAN12 CALHM2 ERMP1 RNF6 SLC43A1 TFAP2B USF1 GTF2IRD2B LRATD1 SOX4
CTBS BCAS4 ZNF709 MARVELD2 PDE8A KCTD1 ATF7IP2 ANKRA2 MECOM EXOC3L4 TRMO GAREM1 PPP4R3A FCHO2 PRRC1 IPMK PSAT1 L1RE1 WDR20 CHL1 PSMC6 LAMC1 PSMC2 XYLB PCBD2
IFT74 ZNF692 FKBP1B AHSA1 AS3MT PTPRF ADGRL2 TRPS1 DECR1 ZNF841 CDK17 ERI1 IFT22 ANKRD49 GALNT11 SLC34A2 MEGF9 DCLK1 UBTF ATXN7 WRAP53 SALL1 ZNF518A ATP1B1 RTL6
UTP14C IFT57 OTX1 ZBTB46 SIRAL1 PSMC1 ZSCAN18 VPREB1 ITFG1 STRN3 MANEAL ENTR1 TPPP SARDH ZNF419 ABCA7 ZZZ3 FOS IFT43 KAZN SYT13 ZNF587B KDM4A NID2 CTTNBP2
ATG5 UBALD2 SPAG1 ECHDC2 TUBA8 PHYHD1 LRRC4B MCM8 GATA2 FAM171A1 SYTL3 PACSIN1 RAB17 GK5 IFFO2 CELSR1 CCDC85C WDR48 DENND2A ACKR2 VWA8 SGPP1 PRXL2A HEXB CBLB
MED4 DHFR TRIML2 NCOA2 TCTN2 SSH2 CDR2L TAL1 ABI3BP TNKS2 TFAP2A ZNF217 PTPRJ MDM4 UBE2H GORASP1 LIN52 GLA ELOA ARID5B SDHAF4 SP6 MPZL2 ROS1 PROSER3
ZNF74 METTL6 PMS2CL ALKBH7 PDGFD SLC16A4 ANKRD20A1 SEMA4A MAP6 ACTL6B NLGN4X PDZD11 ZNF544 FOLR1 PLPP3 DFFA DNTTIP1 EPHA1 ZNF701 CENATAC ZC3H12A FBF1 MNX1 SLC22A5 DBR1
CT47A1 NHLRC3 PHOX2B PCSK5 ULBP3 COMMD10 SLF1 CUX1 DNAAF10 PMS2 LMO3 CNKSR3 ZNF358 BACC1 WHAMM RBM15B HEBP1 KATNIP ALDH6A1 NUDT16L1 SEZ6L RBM11 ZIC5 JUND TLN2
CBFA2T2 CPNE8 ACAD11 ZDHHC7 CIZ1 MCU OGT PLEKHA5 RANBP17 SHROOM4 KDM4D B4GALNT3 ITGA2 ITPKC ETNK2 NEDD9 CXADR ERBB2 IL18 ZNF552 RIMS2 MIDEAS RBP7 ADAM10 MFHAS1
IGFBP7 FGFR4 EIF4E3 ODF2L FAM185A TMEM47 SUPT20H USP1 KIF26A ELF3 NPTX2 FSBP TMED9 SOCS6 NOS1 ATG16L1 FAM110C AP5Z1 LGR4 ASRGL1 SPDL1 ILF2 CC2D2A ZNF595 FKBP4
ZBTB1 TTC39B EYA3 LAD1 CEP55 NAALADL2 DENND5B RIMKLB GLIS3 CLSTN1 DRC10 ALDH18A1 VAV3 SPA17 SMYD4 CERT1 MCCC2 ZNRF2 CXXC5 PDE6C LPIN2 SESTD1 PKP2 SDF4 BMPR2
HNMT BCL2L12 CKAP2 MAMLD1 HECW2 ZNF100 DIRAS2 C19orf44 NTN4 AEBP2 BORCS7 FOXO1 SWI5 THOC3 SCNN1B PRMT9 SUPT6H AFP ATP8B2 MED16 ZNF525 SUOX CA12 SCIN IL36G
DMGDH RPGR FXYD6 TPD52L1 FMR1 C2 HYAL2 TESMIN DNAJC15 PRDM1 CHORDC1 HOXD13 RNF115 CARMIL1 HNF1B ARSG CAMK2B TCOF1 JMY FBXO17 HNRNPLL ZNF174 MTAP MET TMEM39A
ZNF480 PATJ HMGCL COL9A2 GPC4 TFDP2 LRFN3 USP28 CD2AP DMTN MYOZ2 SEMA4D ARHGAP10 EFNA1 ZNF84 METAP1 CERS4 PSMA1 RHAG PPP2R3A CCDC6 FIZ1 TENM2 CASTOR1 DEPTOR
ZBED3 NUDT16 CLDN6 FHIP2B SOX17 NXN SRSF12 RBM41 RBM47 CHST3 WNK2 KCTD21 VMAC GIPC3 PVR CPM EGR1 DNER ARHGEF4 ZBTB5 PAPSS2 SCAF11 ZNF239 PJA1 FAM169A
TSHZ1 CHAF1A KATNAL2 SEMA6A NLGN2 OTUD1 KLRG2 ZNF608 ACOT4 DDAH1 OPHN1 BDH2 PPDPF NSD3 KATNBL1 IQCE FBXO42 CSF1 OSCP1 FOSL2 RFX3 TSNARE1 ANK1 ATPAF1 ODC1
MFAP2 A1CF SLC29A3 B9D2 TCN2 MATN3 USP37 ETFRF1 UBXN11 SLC25A29 CYB5A PDE4D B3GNT7 CDYL2 TXNDC12 ARL3 ZBTB10 DLX6 PLPPR3 RFX2 SYAP1 WDR54 JSRP1 E2F2 CAPS
PLEKHG4B ZBTB39 C2orf76 COL4A2 NECTIN4 TXNDC5 ASB13 PGM5 UBTD2 USP46 PLEKHG1 GIPC2 ZNF213 CAPZA2 C11orf52 PPP1R14A CDC42BPG WWTR1 PPP1R26 PPFIBP1 RBP1 PHLDB3 ZNF346 ANXA4 PAOX
KITLG NHSL3 MOCS2
